Organism: Homo sapiens
Source: Probes & Drugs

Targets (6):
- KDM4E (lysine demethylase 4E): biochemical pActivity 6.65
- NPSR1 (neuropeptide S receptor 1): biochemical pActivity 4.5
- PKM (pyruvate kinase M1/2): biochemical pActivity 8.49
- PMP22 (peripheral myelin protein 22): biochemical pActivity 4.07
- POLB (DNA polymerase beta): biochemical pActivity 4.1
- RECQL (RecQ like helicase): biochemical pActivity 5.4

Compound: PD034373
